Organism: Homo sapiens
Source: miEAA, miRPathDB GO Cellular component mature

microRNAs (3):
hsa-miR-17-3p hsa-miR-7-1-3p hsa-miR-7-2-3p

microRNA set: extrinsic component of postsynaptic membrane
